# layer VI of area 35c

Organism: Homo sapiens
Source: Harmonizome dataset Allen Brain Atlas Prenatal Human Brain Tissue Gene Expression Profiles
Set type: tissue
Association: gene-tissue associations by differential expression of gene across tissues
Measurement: gene expression by microarray

High expression (1505):
MPC2, FBXO40, NANOG, C2CD4C, BPIFB2, GLYATL3, OR9Q1, SSX9P, DEFB128, C9orf152, LCE1E, FRMD7, GTF3C2, OR5B21, ATF7IP2, S100G, GRAMD1A, SLC22A13, OR13H1, UNC5A, C3orf49, ZNF324B, AKR1C4, TIMM44, PM20D1,
DEFB135, MIR205HG, GTF2H4, ECH1, TRIR, CENPI, CLEC16A, GOLGA2P5, ATE1, ZBTB37, ZBTB7C, LOC284242, ZKSCAN7, TRIM51, ACOT2, NFKB2, ATXN2L, SAG, TTC4, RXRB, ALKBH5, FOXK1, PRSS56, CDIPT, CCDC196,
ARHGEF7, PRM1, BHLHE23, ADGRD2, LOC100132062, USP12, IDO2, MYBPC3, OR13F1, HEMK1, FLJ13744, FTH1P14, ZNF839, MST1L, RBM8A, ARMS2, TMEM50A, XKRY, ARHGEF2, CLEC10A, ANKLE2, ARHGEF10L, GRAMD4, FCRL5, FAM194C,
IGF2BP2, PRMT2, LENG1, ADIPOR2, NLGN3, MS4A1, PLAUR, KLHL33, CHRNB4, SIT1, ZKSCAN3, PGAM1P5, KRTAP12-1, BABAM1, GPR21, GLB1L3, CD1E, TLX1NB, GPR63, SLC25A38, NHP2, ADCK2, CDK7, SPPL3, PROKR2,
DTD1, CHTF8, IPO8, PCYOX1L, AGK, PAGE1, PAX8-AS1, LRRC24, PSMD4, SAMM50, HLCS, PCDHGB3, RPS6KA2, OR7A17, IL12RB1, RAB11FIP4, PSMB5, PINX1, MAGED4B, C4BPA, DRP2, STRC, TMSB4X, KCNE2, DEPDC5,
SLC52A1, SLC35H1, KIRREL1, DDX51, MFSD6L, LETM2, ARFRP1, OCIAD2, MFN2, PRTN3, LEP, ZNF296, ZG16, NEURL1B, GSTCD, SPRN, SVOPL, IL18RAP, CDIP1, RTL5, OR2L8, MACF1, IQCF3, KLF17P1, SLC35A5,
REXO1, PEX11A, CCT8, PLA2G2C, CLDN16, ARFIP2, MBOAT7, C1QTNF8, LHFPL1, NOXO1, B4GALT6, OR7G3, LOC100129616, CCDC51, WFDC11, OR51B5, MARCHF4, ZDHHC16, LOC100049716, CHRNA9, CHCHD1, MAGEA5P, BHLHE40, KCNMB4, GARIN2,
FBXO16, SLC71A3P, YY1AP1, LCN9, SCRN1, OR4A15, GIPC3, CHD3, ACOX1, GTPBP6, LINC01549, ZNF717, MYLK3, RTN4IP1, WDR83OS, CST7, POLR3GL, LRIT2, COPS3, PCDHA3, GGT1, PAAF1, CSMD3, CD1D, HNRNPH2,
SH2D1A, TEX36-AS1, SOWAHA, SIRPB1, CPLX3, DLEU7, SNIP1, EIF2B5, DCLRE1B, IL19, BEX4, KRT8P41, IGFL2, DLG5, OR7D2, PRR23B, INPP5K, RNF7, GAGE12J, KLC4, HSD17B7P2, TMPRSS13, VPS33B, ARMC12, FLG2,
BRK1, STON2, ATN1, AGR3, ANKRD20A7P, MYB, ZKSCAN4, BRINP3, LINC01548, SLC9A4, LOC387820, GAGE6, NDST1, RPL4, TAS1R1, CCT7, PLEKHO2, PIK3CG, ARHGAP32, SERP2, SSU72, EFCAB5, MPP4, ACRV1, KEAP1,
MAP3K21, CRIPAK, NHERF4, ELAC1, PAEP, PIK3IP1, OPN1LW, ARF3, SIVA1, TRPC5OS, GRIN3B, IQCC, LINC00598, PICK1, FAM225A, TBC1D26, CYP2C8, SCAP, HDAC4, C3orf70, ASB13, RPS6, TREM1, LOC728485, COLGALT1,
LOC145837, ATXN3L, FARSB, CAMK1, SLC25A52, HIPK3, ZSCAN12P1, P2RX5, TMEM14A, ARG2, NDRG3, ANKMY1, LTAP1, USH1G, GPAT4, XPO6, FNDC1, GRXCR2, TMEM121, ZDHHC5, IL24, PRDX3, DORIP1, ATP6V1H, PFKM,
LRFN4, PSMC1P4, BEGAIN, CXCL1, TEKT4, GSS, SLC6A19, CLPTM1, KPRP, TMEM203, AQP7, SYN2, KLHL10, SLC22A16, ENTPD6, OR2D2, C12orf71, ADIPOR1, ATP8A2, UNC50, ADAM20, ACAP1, EIF3L, SMIM10L2B, MROH7,
KHDC1L, PLA2G4C, TESPA1, GCNT4, ELP3, FTCD, OR2AG2, NAGK, OVGP1, SP4, WDR54, NSG1, ZNF321P, TXNDC11, FN3KRP, RPP30, CDPF1, CLSTN3, OCSTAMP, DLEC1, MAGEA8, NRXN2, LINC00847, AVPR1A, FBXW12,
GRM7, KTN1-AS1, LINC01140, XCL2, ETFBKMT, PWP1, BAIAP2L1, ATP1A3, C1GALT1C1, MS4A2, PLEKHM2, KRTAP9-3, GRM3, OVCH1, PDE3A, AGPAT1, ZNF213, ELOVL3, MRPS6, DCAF15, C18ORF21, TDRD12, LCMT1, STXBP2, COMMD5,
TUBB, LOC151174, PELI3, ZNF710, PES1, RNF113A, UBE2M, VAPB, DEFA5, PLCB2, TBC1D14, TMEM192, SUGCT, CNRIP1, RAPGEF5, OR4C11, WHR1B, ATP6V0A1, APBA1, DUS4L, RNF32, LMO3, SULF1, PPTC7, SPI1,
ODF1, HTR3D, SOX10, GALC, SRSF9, CLTA, ADCY1, RPL8, SARAF, HARS1, WDR82, SLC61A1, CYP2B7P, TMC1, OAS2, NOP14, EXOSC6, CNPY3, CLPTM1L, CACNB1, KLHL14, RNF123, PRXL2A, LOC727930, SLC35B4,
ACADS, PRR23A, DSPP, LINC00938, PRRC2B, TMEM108, MRPL10, CDON, FAM117B, TSFM, AKR1E2, DHX33, RNH1, IL17REL, AVL9, NEDD8, D2HGDH, MTCH1, TCAP, PPP2R2B, LRRC14, UQCRC2, ZNF346, SLC71A1, WIPI2,
AP1S3, PDE2A, ABCG5, FUCA1, NGFR, WASHC2A, TUSC3, SH2D4A, DDX41, LOC729603, OPA1, APBB1, ZFYVE27, TSG101, GNMT, SAE1, CCDC24, WDR31, PRPF31, PPM1G, NDUFV1, IFNGR2, NLRP14, ADGRF3, EXOC3L4,
CSNK1E, NME8, EEF1A1P12, CFB, UBR4, SMURF1, PRCD, ABR, RHO, PBLD, VPS52, CD5, LDHB, STAG3L2, NHSL2, NDUFS3, CYTH1, SYT14, LOC644422, MGC27382, DCC, WDR86, ADCK5, ZDHHC19, MRPL32,
TCAF2, SERPINF2, HOXC6, CLDN15, TOMM40, ZNF749, CCKBR, ZNRF1, MMP1, RPS2P32, RASGRF1, APOB, LINC00852, ANKRD17, RAB11FIP5, CNDP2, CNBD2, OSBPL10, VIT, TNFAIP1, TCEAL2, DERA, PSMC1, KIAA1191, E4F1,
NGRN, DMGDH, LYPD5, SDHAF2, RABEPK, PORCN, CHIC1, MYG1, RBM15B, SLC25A12, RPUSD3, ASH2L, BUD31, FOXJ2, ZNF792, NPS, NUAK1, PIK3CB, SDF2, MATCAP1, ADAMTSL4-AS1, BNIP1, OTUD3, KCNU1, APP,
MYO3B, SERPINA6, EDRF1, LINC01116, COQ7, ARIH2, EIPR1, AFM, HABP2, TRAFD1, WDR5, ACAD8, MAN2B2, PRINS, B3GALT2, TXNRD1, POLD2, PMPCA, PSD, B3GALT6, CDK5, GIT2, MYDGF, SNHG11, RAB35,
EXOC6B, LEMD2, TK2, TUBA3D, NME1, PRH2, NABP1, LOC100240734, RAB40C, ANO1, MRAS, PRDM15, ATP6V1G2, SCYL1, ZDHHC7, SIGLEC15, LDOC1, ZDHHC18, GDAP1L1, FAM20C, SLC39A9, ZNF527, DUSP18, AGAP3, SLC25A22,
HAX1, TTTY6B, STPG4, KLF17, VPS11, STC2, ILDR2, DST, NARF, FITM2, TMUB2, MORN4, TIMD4, CCL27, C6orf118, PSMB7, OR10A2, LRP1B, MBLAC1, MECOM, CELF6, COL28A1, RHEX, VPS16, SERBP1,
CHST15, PABPC4, STAMBPL1, ARPC3, SAFB2, EIF4G1, AXIN2, TMEM9, NICN1, KNCN, PTGES, STXBP1, PAFAH1B3, PRKAG1, CTNND2, CLDN9, DCAF6, DDOST, ANLN, NLRP12, CD48, MRPL37, MLXIP, COL22A1, OR2A12,
TSC22D3, NDUFB9, AMFR, CCN2, BRD4, TMEM138, TXNRD3, ZNF773, AP4B1, TM7SF2, ARF1, RALGPS1, GSTM3, STX1B, CS, SPATA33, DEF6, MRRF, DRC2, PIAS4, ADCY2, VPS25, ATRN, PCBP1, KCNK2,
DYNLL1, RGS21, RHOV, KALRN, CYTIP, FAAP24, RXFP1, ASB15, CENPVL1, TRAF3, TCEAL3, INTS11, HPSE2, IL12RB2, SEC24D, CCDC140, ZDHHC20, FAM234B, SEMA3B, LINC00526, FBXO10, TUBE1, CHRND, TRIM68, ARHGEF4,
ACTR1B, ARL8A, P4HTM, ABCC12, FDPS, MDH2, HTR4, VPS26B, PRPS2, CEP41, RBM44, ALKAL1, SLC16A11, NEIL2, SLC52A2, ST3GAL4, SLC4A2, RPS2, LSMEM2, DECR2, TAS2R20, LMX1B, B3GNT9, BACE1, TNFAIP2,
WNT2, CIAPIN1, CRLF1, CHRNE, JOSD1, AVEN, GPAA1, GRK2, PCDHAC2, XPNPEP3, POLR2G, EPN3, THUMPD3, RAB24, UEVLD, ZBTB33, FCRL3, NRSN1, CLN6, PSTK, GAS6, COP1, HYAL2, ARRDC1-AS1, UQCR10,
DNAJA4, CEP89, HSPB9, PSMD14, MRPL18, PCMT1, DHX30, CATSPERD, CATSPER3, ERC1, EIF3D, SLC41A3, HCRTR2, CFAP263, NKPD1, SLC5A12, PLIN4, ATP6V1B2, ACBD6, PCDHGC3, PLAC8, ABCA3, SERPINB2, TRAPPC12, DDX31,
ULK3, MYOZ2, ZNF134, WDR45B, KANSL2, CROCC, TMEM171, PRR22, RPSAP15, ARHGEF9, KPNA6, SSC4D, EBNA1BP2, PDRG1, NCBP2AS2, DGKI, MEA1, KRT25, SHISAL1, STIM1, EXOC3L1, SULF2, SHBG, L2HGDH, TRAPPC9,
PDE12, VPS26A, TUBB3, SPX, COX7A2L, ZNF385D, DIPK1B, OR52W1, AMBP, RFLNA, DNAH6, LCOR, WDR48, BCAP31, GZMA, CHCHD4, CTSA, METTL2A, ACAD9, ALAS1, ZMYND11, SLC12A1, ZDHHC9, UBE2J2, ZNF599,
SAXO2, MANBA, FPGS, CRELD2, TEX2, PPP1R7, GRIK3, VSTM2B, GABRA6, TMEM9B, CLDND2, SRP14P1, SERPINI1, OR2Z1, WDFY2, PDXP, UFD1, DRC7, SPDYA, NFS1, FGF16, SMAD7, HMGN3-AS1, TENM3, CAMKK1,
PDILT, PI4KAP2, MROH5, IL13, OR2M7, THRSP, SLC25A10, RIMBP3, TRIM7, POU5F1, NT5C3B, KLHL18, SLIT1, TBL2, RNF138, FH, C1orf174, CBX4, BASP1-AS1, NPRL3, FETUB, SEPHS2, HCG9, MGC45800, PELO,
ALPK2, SERPINB4, MMAA, PCED1A, ICAM4, PLEKHH2, ATP6AP1, ARPC1A, LOC100134173, LOC100130093, KLHL29, PEX7, BCAS4, MIPEP, FOXK2, LRRTM2, CRYZL1, FZD4, ACP2, EIF3CL, ALDH1A2, GPR176, CDKL1, PTER, TAS2R60,
LIPC, GARNL3, FBLIM1, MRM2, MTMR3, TUFM, RRAGB, AFDN-DT, GTF2F1, RPSAP52, GSG1L, OPN1MW, MGST1, PSMD8, ARF5, LINC00921, GLE1, MFSD6, TMEM121B, MTG1, VAT1L, KLHL1, SLAMF8, SCFD1, CPNE6,
CAPN13, FNDC8, UBQLN4, KARS1, CPNE2, CARHSP1, SMG9, PSMA5, PCOLCE2, KHDRBS3, FBXL2, ARHGEF28, CLDN25, NT5DC2, PEX11B, LCE3B, STKLD1, HSP90AB1, LCE3D, RRN3P3, ZDHHC22, PRR34, SAXO5, RAB36, ASGR1,
NELL2, GNAL, SIDT2, PRPS1, COPS5, ANK3, PP12613, GABRQ, RAP1GAP2, JPT1, HTR5A, UBE2L3, LONP1, BTRC, POP7, LETMD1, YARS1, TCEAL6, MOV10L1, DPF3, CIAO2B, OCRL, NXPH3, SAP30BP, SMIM11,
SAA2, SLC24A5, ATP5F1B, SPAG1, HTRA4, PDZD7, TBCB, RHOH, SERINC5, ODC1, COPS6, KRTAP5-5, CPXM2, ITFG1, RPRM, DYDC1, ACTR5, CDC123, PNMA6A, KRTAP5-11, LOC388242, PPME1, STX18, GRB2, SLC43A2,
PLEKHO1, TAB3, GABARAPL1, KCNQ5, PRRG3, CPT1C, TBC1D32, MAPK8, MICAL2, XCL1, ZNF540, IFT54, ELOC, PSMG3-AS1, THAP11, TEX14, AGPAT4-IT1, BAG5, CFAP90, NPRL2, GNB2, GJA1, IARS1, CNTRL, TRIM17,
TMEM208, GLIS1, ZBTB40, PSMD7, ATP5F1A, NARS2, HPS3, OR9G1, CACNG3, JADE2, PPP2R1A, RNASEH1, GNB5, CALM1, PEBP1, DPP4, FADS3, ARHGAP23, GABRD, VPS4A, CTAGE6, DNAH12, DLK2, SCAPER, PACRGL,
SURF6, SMIM43, EXOC3, TCHH, ZNF436-AS1, NAA20, ZNF560, ING2, EIF1AD, NUP210, CCDC42, LOC339059, INTS4, EOLA1, ACKR2, TMEM233, FKBP1B, MC4R, RPP21, SERPINB3, TRPM3, STX4, LOC389834, TMX2, POLR3H,
SH3YL1, MTPAP, VDAC3, TPRG1L, PHPT1, SV2B, LINC00900, RAB1A, ATAT1, MOB1B, ZNF77, URGCP, ESS2, PSMB6, LINC00615, EYA3, LINC01096, SLC4A5, CTXN3, ALLC, LINC00667, MEGF9, C3P1, MARCHF3, PPP2R2D,
PRPF4, SPANXN5, KRT38, TUBA1C, SLC25A31, PI4K2B, IFT52, ATP6V0D1, COA3, BMERB1, MARS1, MUC12, RASL11B, LOC647030, C3orf80, PRSS23, TGFBR1, SIGLEC7, OR6V1, HOXD1, C11orf24, CHPT1, PIP4K2A, TMEM253, PSMB2,
PIP4K2B, PMM1, NOS2, CDC25B, CLSTN1, RDH5, AVPI1, EFCAB6, ARHGEF17, TMEM70, LOC100287869, TUBBP6, ZNF740, PIEZO2, POU2AF3, CNTNAP4, SSBP2, CLTB, C9orf50, RAB28, CD55, TBX22, IDH3B, ALDOA, CTDP1,
TRNAU1AP, DNMT1, RPA4, GJB7, ANO10, MSL3B, OPRK1, FIBP, ERI3, GFOD1, RBFA, UCK1, TRMT1, CLASP1, EMC7, KIAA0930, ETNK1, ZNF135, HIF3A, PDIA6, MSANTD2, PMS2P9, PGD, GOLM2, FBXO7,
DUSP9, TFCP2L1, RNF5P1, MTG2, TMEM177, LRRC4C, SLC7A5, SMS, PTH2, ABCB9, PSMD3, LOC100132240, EIF4E1B, KYAT3, USHBP1, ZFAND2A, MPRIP, LOC729317, SIL1, FRMPD1, AKAP1, PCYT1B, GRIA1, SFTA3, SVOP,
GLS2, KCNIP3, YWHAZ, CCDC85A, AIRIM, PINK1, TMEM266, SRP68, BRD2, BORCS6, AHSA1, GSTA5, CNTNAP3, DSCAM, ACTL6B, RPP40, ATXN10, MED6, FBN3, RLF, PLPPR5, RABL2B, CALML5, TMEM178A, CDR2L,
ATAD3A, AMZ2, GPATCH2, ADD2, KDM1A, TEX10, PSMG3, TTLL11, ADAT1, TCP11, TXNDC5, TTF1, SPRED2, ISOC1, EPHA10, GABBR2, SLC6A4, NXNL2, LRFN2, GBA2, RTTN, HSF2BP, SLCO3A1, TBC1D3P5, PTPRA,
PSMC1P9, C8orf48, CRCT1, DRC3, DUSP26, KMT5B, SARS1, LOC100132304, USP19, PTHLH, VTI1B, NMNAT2, TDH, ST3GAL1, GPD1L, KCNMB2, POU6F2, FBXO15, NSUN5P1, SNTA1, PDGFRL, MEIS3, MMAB, SRD5A1, WNT7B,
N4BP3, BCL2L10, CNIH3, TRMT11, MEOX1, AK8, USP11, GJD3, ERO1B, LDAF1, MROH1, HACD2, PRKAG2, SPIDR, NOM1, WIPF2, KIAA1671, SACM1L, C20orf203, ADGRB3, CDK5RAP1, BRSK2, DCTN5, RNF146, GNAT2,
ANKRD18DP, DCAF8, PLEKHA3, VWA8, TMEM54, TMEM65, RALA, CIDEA, ICA1, RXYLT1, POF1B, FANCG, CYGB, TXLNA, NR4A3, LOC283788, LPXN, LAP3, DGUOK, SWSAP1, BLMH, C6orf58, NFX1, DRD1, BTNL9,
TRIM31, YY1, ERP27, AKR1A1, COQ9, CSNK1A1, SHROOM2, LINC00602, PASK, CNTD1, TNPO2, MLYCD, NACC1, CCDC61, ADTRP, ANKRD45, DHX32, FEZF1, USP39, DIRAS3, CD163L1, TBCD, DUSP2, RPS3, FBXO3,
IL36R, POLR2F, ZNF285, ETV3, FGF20, FARP1, LMAN2, NRG4, BRCC3, CDR2, TRAPPC4, IQCB1, BMP3, GTF2IRD1, C6orf89, TP53I11, AQP9, SLC6A9, BATF3, DOCK9, SPINT2, TRAP1, LETM1, UBE2MP1, BSCL2,
PSMD13, NSDHL, P2RY6, LOC375196, PHF24, AFG3L2, CYB5D2, OCIAD1, GALNT11, SETMAR, RPSAP9, SFRP5, SH3GL2, COPG2, C17orf58, ZNF750, RPUSD2, TLE4, NAT14, NTMT2, TLE6, CLN3, LACTBL1, DOCK7, NPTX1,
ADAMTS3, PARGP1, CUL1, FKBP5, GPR146, NAGPA, WNT2B, KCNQ3, MOSMO, DTNBP1, CYP2C18, PIGH, B3GAT3, CHID1, CCNA1, REXO4, EEF1G, MINDY4, QRICH1, PIP4K2C, OVOL1, SNN, RTN3, PRPSAP2, POLR3E,
NOL7, TMEM53, KRT19, B4GALT3, RUBCNL, SCML4, FBXW2, KIF3C, SCX, SSR4P1, SLN, TAS2R7, KDM2B, CCL25, GNAQ, PPIEL, STMN1, MRAP2, STRN, SCNN1G, RPLP0, KIF5A, TMEM128, CC2D2B, TLR2,
TXNL1, COX4I1, DOHH, CRY2, RPLP0P2, KLHDC8B, GGTLC1, NDUFB5, ZC2HC1C, SLC67A2, GRHPR, CCNL2, EID2, CLVS2, SFMBT1, BRPF1, TMEM186, LGMN, EEF1AKMT2, SH2B3, PHACTR3, CEP83-DT, MOBP, PAPSS1, CES4A,
SEC61A2, TRIM71, HECW2, ZNFX1, SAMD5, SLC39A3, RABL2A, THRB, ANGPTL5, RSPH9, PTDSS1, OR5H6, ECHS1, HSDL1, SPDYE2, PPFIA3, DNAH5, PRR5, WDR83, BCL2, RNF17, ERGIC3, LRRC2, TSEN54, POLR1C,
CATSPERG, STK25, FAM3A, FAM220A, METAP1

Low expression (123):
LOC283683, SLC4A11, ZNF165, NOL6, KCNJ15, TNFRSF14, ECM2, LINC02897, IAPP, DDX11L2, CHRNA2, ESF1, DAB2, HGC6.3, URAD, HTR1F, WDTC1, RRH, ST6GALNAC1, SLC7A7, CD3D, TBC1D28, OR2T6, FOXC2, RASL12,
STK38L, SULT1C3, CYYR1, CCDC78, NUPR1, P2RX3, TLX1, HTR3C, MAGEA1, ZNF687, FILIP1L, ZNF606, OR8G2P, DUX4L3, BMP10, FKRP, STAT5B, EFCC1, MRPL42P5, PON1, LMOD2, NLRC3, KTN1, FAM124B, SP3,
OR8U9, NKX2-8, KIAA1755, ELMO3, COX16, GIMAP8, KCNE3, LOC648987, LZIC, OR51G2, ZNF577, NPAP1, RUNX3, SNRPG, ENAH, OTC, TRIM64B, SLC25A45, LIME1, DPEP3, AFAP1L1, NDNF, TGFBR3, MTA2, COX7B,
RAB20, SLC22A25, CRYAA, CCDC187, ATP5F1EP2, RHBDL1, RRAS, IFNL3, RAC2, RBIS, SLCO1B7, RTKN, ZNF444, DLX4, OR13C8, SP6, ACOT13, TUG1, LY6G5C, FGFR1OP2, TXNDC17, EEA1, CD79A, LIMA1, AMH,
CMKLR2, ARHGAP28, TAL1, VSIR, IGF2, LOC100272217, FBXO24, STX19, MUC17, FZD10, EVPL, SLC13A2, PIBF1, GASK1A, TMA7, C19orf67, EPS8, CHURC1, PLEKHF1, KLF9, IFITM5, C2orf81, ATP5F1E
